Organism: Homo sapiens
Source: Harmonizome dataset Tabula Sapiens Gene-Cell Associations
Set type: cell type
Association: gene-cell type associations by differential expression of gene across cell types
Measurement: gene expression by RNA-seq

Genes (100):
CENPP, PTTG1, CBR1, EIF5AL1, LRRC75A, CBR3, PHKG1, CENPW, NPPC, MT1X, RIN1, PLP2, F12, S100A2, CCNB1, CDKN3, TINCR, KRT14, MXD3, WNT10A, IQGAP3, MIB2, LTB4R2, ARL9, NUDT1,
COMT, CKMT1A, CKS2, CKMT1B, CDC20, TMEM14A, RPS17, RARG, TK1, PIK3R2, NRARP, LGALS7B, HSPB1, CDCA3, S100A8, EBPL, AKR1C2, RPP21, PBK, GCLM, FKBPL, CLTB, SLC7A5, TROAP, HSD17B1,
FDXR, RPS6KB2, BIRC5, SYNC, GSTP1, TUBB2A, S100A11, TSPO, TTLL12, NOL12, CDK1, IPPK, CCNB2, TP53AIP1, SYTL1, ATP1B3, PTGR1, ETV7, KLF16, PDCD6, RPS10, NSG1, TALDO1, TECR, VSNL1,
PPP1R14B, LPAR6, MTA2, APRT, REEP4, UBE2C, TP53, HRAS, PRDX1, KRT5, TUBA4A, RHOV, TUBA1C, ADAT3, CAPNS2, COMTD1, S100A9, GINS3, EFNA3, GPX2, ETV2, CYP4F11, PRC1, SRD5A1, RPL17

Set: Tongue-epithelial cell
epithelial cell from tongue associated with CL_0000066 (Tabula Sapiens)
